resistance to chemicals: increased (tirapazamine)
Saccharomyces cerevisiae S288C, Saccharomyces Genome Database phenotype annotations

Parent terms: is a resistance to chemicals: increased

Genes whose perturbation gives this phenotype (259):
- ABF2: null, homozygous diploid, competitive growth PMID:16738548
- ACE2: null, homozygous diploid, competitive growth PMID:16738548
- ACL1: null, homozygous diploid, competitive growth PMID:16738548
- AEP1: null, homozygous diploid, competitive growth PMID:16738548
- AGP3: null, systematic mutation set PMID:16061773
- AIM10: null, homozygous diploid, competitive growth PMID:16738548
- AIM26 (Aim26p): null, homozygous diploid, competitive growth PMID:16738548
- AIM29: null, homozygous diploid, competitive growth PMID:16738548
- AIM32: null, systematic mutation set PMID:16061773
- AKL1: null, systematic mutation set PMID:16061773
- ALG6: null, homozygous diploid, competitive growth PMID:16738548
- ALP1: null, systematic mutation set PMID:16061773
- API2: null, homozygous diploid, competitive growth PMID:16738548
- ARO2: null, homozygous diploid, competitive growth PMID:16738548
- ASI3: null, systematic mutation set PMID:16061773
- ATC1: null, homozygous diploid, competitive growth PMID:16738548
- ATP4: null, homozygous diploid, competitive growth PMID:16738548
- ATP7: null, homozygous diploid, competitive growth PMID:16738548
- ATS1: null, homozygous diploid, competitive growth PMID:16738548
- BDH1: null, systematic mutation set PMID:16061773
- BFR1: null, homozygous diploid, competitive growth PMID:16738548
- BNR1: null, systematic mutation set PMID:16061773
- BRE5: null, homozygous diploid, competitive growth PMID:16738548
- BRR1 (Brr1p): null, homozygous diploid, competitive growth PMID:16738548
- CAF40: null, systematic mutation set PMID:16061773
- CBC2: null, homozygous diploid, competitive growth PMID:16738548
- CBT1: null, homozygous diploid, competitive growth PMID:16738548
- CCM1: null, homozygous diploid, competitive growth PMID:16738548
- CCW12: null, homozygous diploid, competitive growth PMID:16738548
- CEM1: null, homozygous diploid, competitive growth PMID:16738548
- CMR1: null, systematic mutation set PMID:16061773
- CNE1: null, homozygous diploid, competitive growth PMID:16738548
- COX6: null, homozygous diploid, competitive growth PMID:16738548
- CTK2: null, systematic mutation set PMID:16061773
- DAL3: null, systematic mutation set PMID:16061773
- DBP3 (RNA-dependent ATPase DBP3): null, homozygous diploid, competitive growth PMID:16738548
- DBR1: null, homozygous diploid, competitive growth PMID:16738548
- DHH1: null, homozygous diploid, competitive growth PMID:16738548
- DIG1: null, systematic mutation set PMID:16061773
- DNL4: null, systematic mutation set PMID:16061773
- DOS2: null, systematic mutation set PMID:16061773
- DPL1: null, systematic mutation set PMID:16061773
- ECM1: null, systematic mutation set PMID:16061773; null, homozygous diploid, competitive growth PMID:16738548
- EKI1: null, systematic mutation set PMID:16061773
- ELP3 (Elongator subunit ELP3): null, homozygous diploid, competitive growth PMID:16738548
- ELP4 (Elongator subunit ELP4): null, homozygous diploid, competitive growth PMID:16738548
- ERV41 (Erv41p): null, systematic mutation set PMID:16061773
- ESC1: null, homozygous diploid, competitive growth PMID:16738548
- ESL2: null, systematic mutation set PMID:16061773
- FAA3: null, systematic mutation set PMID:16061773
- FRE1: null, systematic mutation set PMID:16061773; null, homozygous diploid, competitive growth PMID:16738548
- FYV10: null, systematic mutation set PMID:16061773
- FYV12: null, homozygous diploid, competitive growth PMID:16738548
- GPR1: null, homozygous diploid, competitive growth PMID:16738548
- GTF1: null, homozygous diploid, competitive growth PMID:16738548
- HAA1: null, systematic mutation set PMID:16061773
- HEM25: null, homozygous diploid, competitive growth PMID:16738548
- HIS4: null, systematic mutation set PMID:16061773
- HNM1: null, systematic mutation set PMID:16061773; null, homozygous diploid, competitive growth PMID:16738548
- HOS2: null, systematic mutation set PMID:16061773
- HRD1: null, systematic mutation set PMID:16061773
- HSP104: null, systematic mutation set PMID:16061773
- HTD2: null, homozygous diploid, competitive growth PMID:16738548
- HXK2: null, homozygous diploid, competitive growth PMID:16738548
- IBA57: null, homozygous diploid, competitive growth PMID:16738548
- IBD2: null, systematic mutation set PMID:16061773
- IKI3 (Elongator subunit IKI3): null, homozygous diploid, competitive growth PMID:16738548
- IRC13 (Irc13p): null, homozygous diploid, competitive growth PMID:16738548
- IRC15: null, homozygous diploid, competitive growth PMID:16738548
- IRC23: null, systematic mutation set PMID:16061773
- ISR1 (putative protein kinase ISR1): null, homozygous diploid, competitive growth PMID:16738548
- IST3: null, homozygous diploid, competitive growth PMID:16738548
- IXR1: null, homozygous diploid, competitive growth PMID:16738548
- JJJ1: null, homozygous diploid, competitive growth PMID:16738548
- KAP123: null, homozygous diploid, competitive growth PMID:16738548
- KDX1: null, systematic mutation set PMID:16061773
- KGD1: null, systematic mutation set PMID:16061773
- KIN3: null, homozygous diploid, competitive growth PMID:16738548
- KNS1: null, systematic mutation set PMID:16061773
- LIP2: null, homozygous diploid, competitive growth PMID:16738548
- LPD1: null, homozygous diploid, competitive growth PMID:16738548
- LRO1: null, homozygous diploid, competitive growth PMID:16738548
- LSM1: null, homozygous diploid, competitive growth PMID:16738548
- LSM7: null, homozygous diploid, competitive growth PMID:16738548
- MAM33: null, systematic mutation set PMID:16061773
- MGA2: null, systematic mutation set PMID:16061773
- MGM101 (Mgm101p): null, homozygous diploid, competitive growth PMID:16738548
- MNN2: null, homozygous diploid, competitive growth PMID:16738548
- MOT3 (Mot3p): null, homozygous diploid, competitive growth PMID:16738548
- MPF1: null, systematic mutation set PMID:16061773
- MPP6: null, systematic mutation set PMID:16061773
- MRH4: null, homozygous diploid, competitive growth PMID:16738548
- MRP2: null, homozygous diploid, competitive growth PMID:16738548
- MRP21: null, homozygous diploid, competitive growth PMID:16738548
- MRPL17: null, homozygous diploid, competitive growth PMID:16738548
- MRPL22: null, homozygous diploid, competitive growth PMID:16738548
- MRPL25: null, homozygous diploid, competitive growth PMID:16738548
- MRPL28: null, homozygous diploid, competitive growth PMID:16738548
- MRPL32: null, homozygous diploid, competitive growth PMID:16738548
- MRPL7: null, homozygous diploid, competitive growth PMID:16738548
- MRPL9 (mitochondrial 54S ribosomal protein uL3m MRPL9): null, homozygous diploid, competitive growth PMID:16738548
- MRPS28 (mitochondrial 37S ribosomal protein uS15m MRPS28): null, homozygous diploid, competitive growth PMID:16738548
- MSL1: null, homozygous diploid, competitive growth PMID:16738548
- MSM1: null, homozygous diploid, competitive growth PMID:16738548
- MST1: null, homozygous diploid, competitive growth PMID:16738548
- MTC7: null, homozygous diploid, competitive growth PMID:16738548
- MUD2: null, homozygous diploid, competitive growth PMID:16738548
- NEM1: null, homozygous diploid, competitive growth PMID:16738548
- NEW1: null, homozygous diploid, competitive growth PMID:16738548
- NOP12: null, homozygous diploid, competitive growth PMID:16738548
- NTC20: null, systematic mutation set PMID:16061773
- NUP170: null, homozygous diploid, competitive growth PMID:16738548
- OST3: null, homozygous diploid, competitive growth PMID:16738548
- PAF1: null, systematic mutation set PMID:16061773
- PDR17: null, systematic mutation set PMID:16061773
- PET100: null, homozygous diploid, competitive growth PMID:16738548
- PET123: null, homozygous diploid, competitive growth PMID:16738548
- PET130: null, homozygous diploid, competitive growth PMID:16738548
- PET309: null, homozygous diploid, competitive growth PMID:16738548
- PET54: null, homozygous diploid, competitive growth PMID:16738548
- PEX32: null, homozygous diploid, competitive growth PMID:16738548
- PHM8: null, systematic mutation set PMID:16061773
- PHO84: null, homozygous diploid, competitive growth PMID:16738548
- PIM1: null, homozygous diploid, competitive growth PMID:16738548
- PIN2: null, homozygous diploid, competitive growth PMID:16738548
- PMT1: null, homozygous diploid, competitive growth PMID:16738548
- PPT2: null, homozygous diploid, competitive growth PMID:16738548
- PRR1: null, homozygous diploid, competitive growth PMID:16738548
- PTK2: null, homozygous diploid, competitive growth PMID:16738548
- PUS4: null, systematic mutation set PMID:16061773
- RAD18: null, systematic mutation set PMID:16061773
- RAS1: null, systematic mutation set PMID:16061773
- REI1: null, homozygous diploid, competitive growth PMID:16738548
- RML2: null, homozygous diploid, competitive growth PMID:16738548
- RNH1: null, systematic mutation set PMID:16061773
- RNR3: null, systematic mutation set PMID:16061773
- RPA14: null, homozygous diploid, competitive growth PMID:16738548
- RPL11B: null, homozygous diploid, competitive growth PMID:16738548
- RPL12A: null, homozygous diploid, competitive growth PMID:16738548
- RPL13A (60S ribosomal protein eL13 RPL13A): null, homozygous diploid, competitive growth PMID:16738548
- RPL16A: null, homozygous diploid, competitive growth PMID:16738548
- RPL17B: null, homozygous diploid, competitive growth PMID:16738548
- RPL19A: null, homozygous diploid, competitive growth PMID:16738548
- RPL19B: null, homozygous diploid, competitive growth PMID:16738548
- RPL23A (60S ribosomal protein uL14 RPL23A): null, homozygous diploid, competitive growth PMID:16738548
- RPL23B: null, homozygous diploid, competitive growth PMID:16738548
- RPL24A (60S ribosomal protein eL24 RPL24A): null, homozygous diploid, competitive growth PMID:16738548
- RPL24B: null, homozygous diploid, competitive growth PMID:16738548
- RPL29: null, homozygous diploid, competitive growth PMID:16738548
- RPL2A: null, homozygous diploid, competitive growth PMID:16738548
- RPL31B (60S ribosomal protein eL31 RPL31B): null, homozygous diploid, competitive growth PMID:16738548
- RPL33B: null, homozygous diploid, competitive growth PMID:16738548
- RPL34A: null, homozygous diploid, competitive growth PMID:16738548
- RPL34B: null, homozygous diploid, competitive growth PMID:16738548
- RPL35B: null, homozygous diploid, competitive growth PMID:16738548
- RPL36A: null, homozygous diploid, competitive growth PMID:16738548
- RPL37B: null, homozygous diploid, competitive growth PMID:16738548
- RPL4A: null, homozygous diploid, competitive growth PMID:16738548
- RPL6A: null, homozygous diploid, competitive growth PMID:16738548
- RPL6B: null, homozygous diploid, competitive growth PMID:16738548
- RPL8A (60S ribosomal protein eL8 RPL8A): null, homozygous diploid, competitive growth PMID:16738548
- RPL8B: null, homozygous diploid, competitive growth PMID:16738548
- RPL9A: null, homozygous diploid, competitive growth PMID:16738548
- RPL9B: null, homozygous diploid, competitive growth PMID:16738548
- RPP1B: null, homozygous diploid, competitive growth PMID:16738548
- RPS0A: null, homozygous diploid, competitive growth PMID:16738548
- RPS11B: null, homozygous diploid, competitive growth PMID:16738548
- RPS12: null, systematic mutation set PMID:16061773; null, homozygous diploid, competitive growth PMID:16738548
- RPS14A: null, homozygous diploid, competitive growth PMID:16738548
- RPS17B: null, homozygous diploid, competitive growth PMID:16738548
- RPS23A: null, homozygous diploid, competitive growth PMID:16738548
- RPS24A: null, homozygous diploid, competitive growth PMID:16738548
- RPS28A: null, homozygous diploid, competitive growth PMID:16738548
- RPS29B: null, homozygous diploid, competitive growth PMID:16738548
- RPS30A: null, homozygous diploid, competitive growth PMID:16738548
- RPS30B: null, homozygous diploid, competitive growth PMID:16738548
- RPS4B: null, homozygous diploid, competitive growth PMID:16738548
- RPS6B: null, homozygous diploid, competitive growth PMID:16738548
- RPS7B: null, homozygous diploid, competitive growth PMID:16738548
- RPS8A: null, homozygous diploid, competitive growth PMID:16738548
- RRG7 (Rrg7p): null, homozygous diploid, competitive growth PMID:16738548
- RRP8: null, homozygous diploid, competitive growth PMID:16738548
- RSE1: null, systematic mutation set PMID:16061773
- RSM19: null, homozygous diploid, competitive growth PMID:16738548
- RSM25: null, systematic mutation set PMID:16061773
- RTC6: null, homozygous diploid, competitive growth PMID:16738548
- SCP160: null, homozygous diploid, competitive growth PMID:16738548
- SDD4: null, systematic mutation set PMID:16061773
- SKY1: null, homozygous diploid, competitive growth PMID:16738548
- SLM5: null, homozygous diploid, competitive growth PMID:16738548
- SMI1 (Smi1p): null, homozygous diploid, competitive growth PMID:16738548
- SMU2: null, systematic mutation set PMID:16061773
- SMY2: null, systematic mutation set PMID:16061773
- SND3: null, homozygous diploid, competitive growth PMID:16738548
- SNF2: null, homozygous diploid, competitive growth PMID:16738548
- SPO1: null, systematic mutation set PMID:16061773
- SPO20: null, systematic mutation set PMID:16061773
- SPO7: null, homozygous diploid, competitive growth PMID:16738548
- SPT4: null, homozygous diploid, competitive growth PMID:16738548
- SRP40 (Srp40p): null, homozygous diploid, competitive growth PMID:16738548
- SSN2: null, homozygous diploid, competitive growth PMID:16738548
- SSN3 (cyclin-dependent serine/threonine protein kinase SSN3): null, homozygous diploid, competitive growth PMID:16738548
- SWM2: null, homozygous diploid, competitive growth PMID:16738548
- SXM1: null, homozygous diploid, competitive growth PMID:16738548
- SYG1: null, systematic mutation set PMID:16061773
- SYO1: null, homozygous diploid, competitive growth PMID:16738548
- THP1: null, homozygous diploid, competitive growth PMID:16738548
- TIR3: null, systematic mutation set PMID:16061773
- TOP1: null, homozygous diploid, competitive growth PMID:16738548
- TPA1: null, systematic mutation set PMID:16061773
- TPP1: null, homozygous diploid, competitive growth PMID:16738548
- TRM9: null, homozygous diploid, competitive growth PMID:16738548
- TRS65: null, homozygous diploid, competitive growth PMID:16738548
- TSR3: null, homozygous diploid, competitive growth PMID:16738548
- TUB3: null, homozygous diploid, competitive growth PMID:16738548
- UBA4: null, homozygous diploid, competitive growth PMID:16738548
- UBP3: null, homozygous diploid, competitive growth PMID:16738548
- UIP3: null, systematic mutation set PMID:16061773
- UMP1: null, systematic mutation set PMID:16061773
- UPS1 (Ups1p): null, homozygous diploid, competitive growth PMID:16738548
- URA7: null, homozygous diploid, competitive growth PMID:16738548
- UTR1: null, systematic mutation set PMID:16061773
- VAC8: null, homozygous diploid, competitive growth PMID:16738548
- WSC2: null, systematic mutation set PMID:16061773
- YAL056C-A: null, homozygous diploid, competitive growth PMID:16738548
- YAL065C: null, systematic mutation set PMID:16061773
- YAP1: null, homozygous diploid, competitive growth PMID:16738548
- YBL083C: null, systematic mutation set PMID:16061773
- YCL023C: null, systematic mutation set PMID:16061773
- YDL062W: null, homozygous diploid, competitive growth PMID:16738548
- YDL118W: null, homozygous diploid, competitive growth PMID:16738548
- YDR417C: null, homozygous diploid, competitive growth PMID:16738548
- YGR064W: null, homozygous diploid, competitive growth PMID:16738548
- YGR290W: null, systematic mutation set PMID:16061773
- YHR131C: null, systematic mutation set PMID:16061773
- YIL060W: null, homozygous diploid, competitive growth PMID:16738548
- YIL067C: null, homozygous diploid, competitive growth PMID:16738548
- YJL163C: null, systematic mutation set PMID:16061773
- YJL218W: null, systematic mutation set PMID:16061773
- YJR018W: null, systematic mutation set PMID:16061773
- YJR038C: null, systematic mutation set PMID:16061773
- YJR056C: null, systematic mutation set PMID:16061773
- YLL044W: null, homozygous diploid, competitive growth PMID:16738548
- YML012C-A: null, homozygous diploid, competitive growth PMID:16738548
- YMR193C-A: null, homozygous diploid, competitive growth PMID:16738548
- YMR253C: null, systematic mutation set PMID:16061773
- YNL109W: null, homozygous diploid, competitive growth PMID:16738548
- YNL170W: null, homozygous diploid, competitive growth PMID:16738548
- YNL184C: null, homozygous diploid, competitive growth PMID:16738548
- YNL198C: null, homozygous diploid, competitive growth PMID:16738548
- YNL226W: null, homozygous diploid, competitive growth PMID:16738548
- YOL163W: null, systematic mutation set PMID:16061773
- YOS9: null, systematic mutation set PMID:16061773
- YPL068C: null, homozygous diploid, competitive growth PMID:16738548
- YPL080C: null, homozygous diploid, competitive growth PMID:16738548
- YPL102C: null, homozygous diploid, competitive growth PMID:16738548
- YPL205C: null, homozygous diploid, competitive growth PMID:16738548
- YTA7: null, homozygous diploid, competitive growth PMID:16738548
- YUR1 (mannosyltransferase YUR1): null, homozygous diploid, competitive growth PMID:16738548
